Transcription factor: ZBTB48 (zinc finger and BTB domain containing 48)
Species: Homo sapiens
Database: ChEA3 tissue library, circulatory
Content: genes co-expressed with the factor in samples of this tissue

Co-expressed genes (300):
ATG4B SELENOO CEP131 ZFTRAF1 MUTYH ZNF446 ENKD1 PRICKLE3 ZNF787 CXXC1 MACROD1 SNORC ZNF837 PEX16 DUS1L C1orf159 UCKL1 GLI4 ELMO3 SPATA2L SLC66A1 CAPN10 LIME1 ZGPAT TMEM86B
THAP7 ADAT3 CCDC106 ASIC3 ASPSCR1 E4F1 ZNF653 COMTD1 TRABD TMUB1 NUBP2 RHBDL1 CTU1 SIRT7 GPS1 MRPL38 KIFC2 TCF25 SLC66A2 DNASE1L2 KPTN POLRMT CSNK1G2 FBF1 LRRC14
ANKRD23 ZNF517 ENDOG ZNF775 PPP1R16A MIIP KLHL17 STARD10 NDUFS8 STK11IP SLC9A5 VPS37D HYAL3 FAM229A ELFN2 DHX34 RAC3 TSNARE1 OXLD1 URAHP PEX10 OGFOD2 COL11A2 ABHD16B TAF6L
ARHGAP39 SH3GL1P3 RPUSD1 SMPD2 SYNGR2 TPGS1 HAGHL SLC45A1 DGCR6L CCDC22 BORCS8-MEF2B FPGS ZNF707 ABHD8 FCSK TMEM54 TPRN YDJC WRAP73 FO538757.1 SH2B2 FDXR ARRDC1 RGS19 TMEM102
PPCDC MCAT ARMC7 PPM1J RBM42 RASSF7 NELFB SLC25A39 CCDC183 HES4 ADCK5 TAFAZZIN ZNF205 MIGA2 KIF12 UCN ESS2 INTS11 WASH7P SLC2A8 SNRNP70 TOP1MT FASTK TRIP10 TRADD
QTRT1 SH3GLB2 PAOX PRR7 TEPSIN GFER CCDC102A SHARPIN RBM38 RCE1 CFAP410 PPP1R35 HGS KAT2A BRAT1 ACD TRAF2 FAM131C TRMT2A PAQR6 PEX14 DECR2 FBXO17 RILP TMEM161A
C1QTNF12 NME3 TNK1 C8orf82 TAB1 CROCC CPTP RP4-669L17.8 FSD1 ALKBH4 HSD17B1 OGFOD3 AXIN1 ZDHHC12 NAA80 UBALD1 RHOT2 ZNF768 POMT1 FRS3 NAGPA PSCA LRRC45 PPP1R37 CPSF4
SAMD10 PIP5KL1 FLYWCH1 KATNB1 ZBTB17 MOB2 GAS2L1 SDHAF1 FZR1 SLC4A2 SLC75A1 NEURL4 BCAT2 JMJD7 MGAT5B LPAR2 ATP5F1D LRFN4 TCEA2 GPKOW CYSRT1 THAP3 TSEN54 ZNF692 WASH3P
METTL25B RP11-34P13.15 ZGLP1 CDPF1 GPATCH3 HCN3 INPP5J ACADS CNIH2 MRPL28 MPND PEX11G RNF166 HEXD KLHL26 RECQL5 MLST8 F12 SLC16A5 PEPD NLE1 NADK AP5Z1 LMTK3 ZNF628
XAB2 EFNA3 GNB1L CCHCR1 ANTKMT MAP2K2 ZNF408 PUSL1 MAPK11 ZNF580 ATP6V0E2 CBARP FAM50A RFNG ZNHIT2 PTGES2 ZNF335 NMRAL1 PIN1 CCDC137 CDC34 MRPS34 SIRT6 SLX9 MAP1LC3A
GDF1 CLUH SOX15 WDR18 BBLN PLEKHM2 CLPP GET4 COMMD5 NSMF MON1A GAMT SAC3D1 EXOC3 DNAAF3 MIR1199 FAM174C C19orf47 BAD UCK1 TMEM74B IQCC POLR2E ZNF696 NDUFV1
DOHH ZNF687 NR2F6 PAXX ANAPC2 SPATA20 DXO COQ4 RHBDD3 TFPT FBXW5 THAP4 R3HDM4 DND1 PCSK4 CTDP1 VPS9D1 LCAT PELP1 SPOUT1 AC093838.4 RP5-1187M17.10 MAP3K10 TMEM121 CTU2
